Organism: Homo sapiens
Source: GenCC gene-disease validity submissions

Genes (1):
- PIGY (phosphatidylinositol glycan anchor biosynthesis class Y): limited (autosomal recessive, Ambry Genetics); limited (unknown, Labcorp Genetics (formerly Invitae)) PMID:26293662; strong (autosomal recessive, G2P) PMID:26293662; moderate (autosomal recessive, PanelApp Australia) PMID:26293662; 1 more

Disease: hyperphosphatasia with impaired intellectual development syndrome 6
Identifier: MONDO:0014780
